Abnormal Bone Formation
Homo sapiens, Harmonizome dataset DisGeNET Gene-Disease Associations

Link: https://www.disgenet.org/browser/0/1/0/C0231557
Set type: disease
Association: gene-disease associations curated from genetic association studies
Measurement: genetic association by data aggregation from genome-wide association and other genetic association studies

Genes (11):
- ADGRG6 (adhesion G protein-coupled receptor G6)
- AKR1A1 (aldo-keto reductase family 1 member A1)
- BMP2 (bone morphogenetic protein 2)
- EIF2AK3 (eukaryotic translation initiation factor 2 alpha kinase 3)
- HLA-B (major histocompatibility complex, class I, B)
- IL17A (interleukin 17A)
- KRT8 (keratin 8)
- NOTCH1 (notch receptor 1)
- PTH (parathyroid hormone)
- SLC20A2 (solute carrier family 20 member 2)
- TRPV4 (transient receptor potential cation channel subfamily V member 4)
